Organism: Danio rerio
Source: FishEnrichr library GO Biological Process GeneRIF Predicted zscore
Set type: genes predicted for the term from their co-expression with genes already linked to it

Genes (73):
wnt5b, fgf3, cad, id1, cdon, rac1a, csad, fermt2, ajuba, ncaph, panx1a, esco2, wls, ror2, ddx39ab, rarab, ryk, boc, vangl2, fbl, yap1, frzb, rad21a, amotl2a, prpf8,
cdt1, ncapd2, snai1a, vclb, ttk, gpc4, ybx1, ctnna1, hdac1, mthfd1b, snu13b, rock2a, uhrf1, smyd5, smarca4a, fzd7a, pard6gb, gspt1l, sfrp1a, ctcf, cdk2, cdc25b, nucleolin, hcfc1a, ssrp1a,
smad5, krt8, top2a, ism1, cxadr, pcna, plxnb2a.1, igf2bp1, dtl, nolc1, smo, tp53bp2a, sae1, aurka, elavl1a, fgfr1a, fbn3, frem1b, lamb1a, slit3, pak4, gli2b, dvl2

Set: contact inhibition (GO:0060242)
